Organism: Rattus norvegicus
Source: Rat Genome Database disease ontology annotations
Evidence codes: ISO sequence orthology

Genes annotated directly (3):
- Ndufa13 (NADH:ubiquinone oxidoreductase subunit A13): ISO from CTD; ISO from OMIM; ISO from ClinVar PMID:28492532
- Psmb9 (proteasome 20S subunit beta 9): ISO PMID:19924240
- Cbx7 (chromobox 7): ISO PMID:25759796

Disease: oncocytic carcinoma of the thyroid
A thyroid gland follicular carcinoma that is characterized by the presence of large cells with eosinophilic granular cytoplasm and pleomorphic nuclei with prominent, eosinophilic nucleoli.
Identifier: DOID:8161
Synonyms: follicular thyroid cancer, Hurthle cell type; Hurthle cell carcinoma of the thyroid; Hurthle cell thyroid neoplasia; oncocytic (Hurthle-cell) carcinoma; thyroid gland Hurthle cell carcinoma; thyroid gland oncocytic carcinoma
Parent terms: is a follicular thyroid carcinoma
